GO term: mannosyltransferase complex
Species: Saccharomyces cerevisiae S288C
Database: Gene Ontology annotations
Description: A complex that possesses mannosyltransferase activity.
Identifier: GO:0031501
Parent terms: is a intracellular protein-containing complex; is a transferase complex
Child terms with annotated genes: mannan polymerase complex (7); dolichyl-phosphate-mannose-protein mannosyltransferase complex (5); dolichol-phosphate-mannose synthase complex (1); glycosylphosphatidylinositol-mannosyltransferase II complex (2); glycosylphosphatidylinositol-mannosyltransferase I complex (2)
Aspect: cellular component
Evidence codes: IBA biological aspect of ancestor; IDA direct assay; IEA electronic annotation; IGI genetic interaction; IPI physical interaction

Genes annotated directly (5):
- CSG2 (mannosylinositol phosphorylceramide synthase regulatory subunit): part of, IDA PMID:12954640; IPI PMID:12954640
- CSH1 (mannosylinositol phosphorylceramide synthase catalytic subunit CSH1): part of, IPI PMID:12954640; IEA
- GPI18 (GPI-anchor transamidase GPI18): part of, IGI with PGA1 PMID:17615295; IPI with PGA1 PMID:17615295; IBA
- PGA1 (Pga1p): part of, IGI with GPI18 PMID:17615295; IPI with GPI18 PMID:17615295; IBA
- SUR1 (mannosylinositol phosphorylceramide synthase catalytic subunit SUR1): part of, IDA PMID:12954640; IEA

Further genes annotated to more specific terms (15):
- PBN1 (Pbn1p)
- PMT1 (dolichyl-phosphate-mannose-protein mannosyltransferase PMT1)
- PMT5 (putative dolichyl-phosphate-mannose-protein mannosyltransferase PMT5)
- GPI14 (glycosylphosphatidylinositol-alpha 1,4 mannosyltransferase I)
- MNN10 (alpha-1,6-mannosyltransferase)
- PMT4 (dolichyl-phosphate-mannose-protein mannosyltransferase)
- DPM2 (dolichol phosphate-mannose biosynthesis regulatory proteins DPM2)
- PMT3 (dolichyl-phosphate-mannose-protein mannosyltransferase PMT3)
- MNN11 (alpha-1,6-mannosyltransferase)
- ANP1 (Anp1p)
- MNN9 (mannosyltransferase complex subunit MNN9)
- VAN1 (Van1p)
- HOC1 (alpha-1,6-mannosyltransferase)
- PMT2 (dolichyl-phosphate-mannose-protein mannosyltransferase PMT2)
- OCH1 (initiation-specific alpha-1,6-mannosyltransferase)
